Organism: Homo sapiens
Source: Harmonizome dataset CTD Gene-Chemical Interactions
Set type: chemical
Association: gene-chemical associations by manual literature curation
Measurement: association by literature curation

Genes (9):
- TNF (tumor necrosis factor)
- NR3C1 (nuclear receptor subfamily 3 group C member 1)
- SLC22A3 (solute carrier family 22 member 3)
- VCAM1 (vascular cell adhesion molecule 1)
- IL5 (interleukin 5)
- IL6 (interleukin 6)
- CXCL8 (C-X-C motif chemokine ligand 8)
- IL1B (interleukin 1 beta)
- NGF (nerve growth factor)

Gene set: beclomethasone 17-monopropionate
Link: http://ctdbase.org/detail.go?type=chem&acc=C065857
